Organism: Homo sapiens
Source: ChEA3 tissue library, skin
Content: genes co-expressed with the factor in samples of this tissue

Co-expressed genes (300):
KLF1 PRR35 FAM90A28P PRAMEF20 DOLPP1 RP11-321E2.10 SDF2L1 RNF126 KLRG2 SLC33A2 UNC93B2 MRPS34 RTN4R MRPL12 PRAMEF8 MBD3L3 RNF167 ATP13A2 CDIP1 DGCR2 ZNF219 DHRS13 ISOC2 AAMP SLC25A39
C2CD4C CHMP1A FKBP4P2 RELL2 DOHH GET4 RP11-380I10.3 RPS19BP1 BHLHA9 AC243734.1 ATG4D TSSK1A SSU72L1 SGTA GATA5 KCNJ4 PPP4C LYPLA2 POR KCTD2 SLC9A3P3 TCF15 SERPINF2 HRH3 FAU
SCAP TMEM238 SNRPB PRKCZ STARD3 AC007325.2 ITLN2 MRPL4 SYT3 BSG DCAF15 CHST8 PEX14 BAX PSMD3 IMP3 CLPTM1 IFNL4P1 PPP2R1A TENT5B RASSF7 NEU1 RP11-321E2.13 MBD3L2 ALDH4A1
GNB2 MAPKAPK3 STRN4 TTLL12 REXO1 RAB5IF GIPC1 COPE AC018755.16 SLC25A6 FAM174C FBXL19 DGKZ TIMM13 ARF5 PRSS44P BAK1 CA11 AP1B1 ZSCAN1 FKBP8 PRMT1 TRIM43B LARGE2 LRWD1
ATG4B MPV17L2 MRPS2 AHCY TMUB1 MVK SLC52A2 ZNF524 SCAND1 ZMYND19 ARMC6 ATP5F1D PARD6A GSK3A ZNF205 RP1-199H16.6 NUBP2 ZNF837 ADRM1 KEAP1 KATNB1 RPL29 UPF1 TRABD BAHD1
CHLSN BCL2L12 DCTPP1 GET3 PRSS50 IRX4 MAP1S HOXC12 TMEM259 YDJC BAP1 ENO2 MBD3L5 DDRGK1 NCLN ERVMER34-1 HDHD5 LSM4 TSEN54 PUSL1 RPL8 AP1S1 BORCS6 KLF16 RHOD
SENP3 CHST13 SDHAF1 MRPL41 PRAMEF9 RPS16 LINGO1 PF4 PPP1CA PRAMEF11 MLST8 HSPBP1 SNCB TOLLIP CDC34 SLX9 SYNDIG1L SLC39A3 RBPMS2 OR13J1 TMEM102 TELO2 CCDC106 MANF HMGA1
MVB12A MTFP1 LSR ADISSP VPREB3 MARK4 ARL8A PRELID1 FAM90A27P MRPS26 MLF2 INTS15 CLUH TMEM160 TLX3 PNPLA6 GRWD1 NPM3 GTPBP6 RBM42 SIGMAR1 THOP1 LMAN2 APH1A PODXL2
SEPHS1P6 EIF5A PABPC1L2B NSMF TMEM141 PIN1 CENPVL3 SF3B5 MRPL38 SSNA1 TRIP6 SMPDL3B PRAMEF5 KDF1 R3HDM4 IGLVI-20 TRAF7 TSSC4 POP7 TMEM129 NELFB ESRRA UBE2J2 MAEA ERBB2
TBL3 TUSC2 GUK1 PRDX5 HSD11B2 UQCRFS1 POLR2E TMEM151A STUB1 YKT6 ZDHHC18 APRT MMP15 HMGA1P5 OTUB1 LY6L PSKH1 SLC66A1 TSR3 ATP6V0C RP1-85D24.4 UBA1 KRTAP22-1 UBE2O PTGES2
TRAPPC3 WIZ CRYGB ZNF787 TSPAN17 EPHA8 ECI1 GPS1 CTB-60B18.23 MAP2K2 FAM241B SLC39A1 TPRX2 MED24 PIK3R2 RP11-22K10.1 CLPP MON1A GTF2H4 RP11-5P18.10 OVOL2 CC2D1A CCNO KCTD5 SLC35A4
ZNHIT2 MRPL37 HSF1 RNF44 CCNQ CCDC137 TRBV20OR9-2 AC000041.10 C1orf122 C19orf33 C19orf84 RP4-742C19.12 EPHA1 HIRA KRTAP23-1 PRAMEF26 HAGH MIF ARHGDIA KLHL25 WDR18 GTF3C5 AURKAIP1 INO80E PTP4A3

Transcription factor: GSC2 (goosecoid homeobox 2)
